Organism: Homo sapiens
Source: Harmonizome dataset Reactome Pathways 2024
Set type: pathway
Association: protein-pathway associations from curated pathways
Measurement: association by literature curation

Genes (8):
BCAN, BGN, CHSY1, CSPG4, CSPG5, DCN, NCAN, VCAN

Set: Defective CHSY1 causes TPBS
Link: https://reactome.org/PathwayBrowser/#/R-HSA-3595177
